Phenotype: resistance to chemicals: normal (caspofungin)
Species: Nakaseomyces glabratus CBS 138
Database: Candida Genome Database phenotype annotations
Parent terms: is a resistance to chemicals: normal

Genes whose perturbation gives this phenotype (3):
- ATP22 (Atp22p): null, haploid, classical genetics PMID:38242855
- ATP3 (F1F0 ATP synthase subunit gamma): null, haploid, classical genetics PMID:38242855
- ERG3 (C-5 sterol desaturase): null, haploid, classical genetics PMID:36108742
